primary ovarian insufficiency 8
Drosophila melanogaster, Alliance of Genome Resources disease annotations

A primary ovarian insufficiency that has material basis in homozygous mutation in the STAG3 gene on chromosome 7q22.

Identifier: DOID:0080865
Synonyms: POF8; premature ovarian failure 8; primary ovarian failure 8
Parent terms: is a autosomal recessive disease; is a primary ovarian insufficiency
Evidence codes: IEA electronic annotation

Associated genes (2):
- SA1 (Stromalin 1): implicated via orthology, IEA based on STAG3 (Hsa)
- SA2 (Stromalin 2): implicated via orthology, IEA based on STAG3 (Hsa)
